# grey matter

Organism: Danio rerio
Source: ZFIN single-gene phenotypes, by affected structure or process
Aspect: zebrafish anatomy

Multi-tissue comprised of neurons, dendrites, axon terminals, glial cells, and capillaries.

Genes whose perturbation gives this phenotype (2):
- npc1 (Niemann-Pick disease, type C1): (vacuole increased amount) npc1<zf3970/zf3970> (AB) ZDB-PUB-230404-50; (lipid increased amount) npc1<zf3970/zf3970> (AB) ZDB-PUB-230404-50; (vacuole increased amount) npc1<zf3971/zf3971> (AB) ZDB-PUB-230404-50; 1 more
- etfa (electron transfer flavoprotein subunit alpha): (morphology) etfa<vu463/vu463> ZDB-PUB-130710-30

Identifier: ZFA:0001681
Synonyms: gray matter
Parent terms: is a anatomical entity; is a multi-tissue structure; part of central nervous system
